Organism: Mus musculus
Source: Enrichr library MGI Mammalian Phenotype 2017
Set type: genes associated with a phenotype

Genes (12):
Sptb, Ank1, Fah, Spta1, Hnf1a, Invs, Uggt1, Pon3, Lama4, Nr1h4, Onecut1, Foxp3

Set: MP:0000611 jaundice
